Organism: Rattus norvegicus
Source: Gene Ontology annotations
Aspect: molecular function
Evidence codes: ISO sequence orthology

Genes annotated directly (1):
- Il12a (interleukin 12A): enables, ISO

GO term: interleukin-12 beta subunit binding
Binding to the beta subunit of interleukin-12.
Identifier: GO:0042163
Synonyms: CLMFp40 binding; IL-12B binding; IL-12p40 binding; NKSFp40 binding
Parent terms: is a interleukin-12 binding
